GO term: negative regulation of transforming growth factor beta receptor signaling pathway
Species: Xenopus tropicalis
Database: Gene Ontology annotations
Description: Any process that stops, prevents, or reduces the frequency, rate or extent of any TGF-beta receptor signaling pathway.
Identifier: GO:0030512
Synonyms: down regulation of transforming growth factor beta receptor signaling pathway; down-regulation of transforming growth factor beta receptor signaling pathway; downregulation of transforming growth factor beta receptor signaling pathway; negative regulation of TGF-beta receptor signaling pathway; negative regulation of TGFbeta receptor signaling pathway; negative regulation of transforming growth factor beta receptor signalling pathway
Parent terms: is a regulation of transforming growth factor beta receptor signaling pathway; is a negative regulation of transmembrane receptor protein serine/threonine kinase signaling pathway
Regulates: negatively regulates transforming growth factor beta receptor signaling pathway
Aspect: biological process
Evidence codes: IBA biological aspect of ancestor; IEA electronic annotation; ISS sequence or structural similarity

Genes annotated directly (8):
- ski (SKI proto-oncogene): involved in, IBA
- pmepa1 (prostate transmembrane protein, androgen induced 1): acts upstream of or within, IEA | involved in, IBA
- bambi (BMP and activin membrane-bound inhibitor): acts upstream of or within, IEA
- ldlrad4 (low density lipoprotein receptor class A domain containing 4): acts upstream of or within, IEA | involved in, IBA
- bcl9l (B cell CLL/lymphoma 9 like): involved in, IBA
- usp15 (ubiquitin specific peptidase 15): acts upstream of or within, ISS
- skil (SKI-like proto-oncogene): involved in, IBA
- strap (serine/threonine kinase receptor associated protein): acts upstream of or within, IEA
